decreased fear-related response
Rattus norvegicus, Rat Genome Database, Mammalian Phenotype annotations

reduced emotional response related to anticipation of specific pain or danger

Identifier: MP:0003460
Synonyms: reduced fear-related response
Parent terms: is a abnormal fear-related response

Genes whose perturbation gives this phenotype (2):
- Drd2 (dopamine receptor D2): PMID:11311883
- Pax6 (paired box 6): PMID:21203536
